# zinc ion transmembrane transporter activity

Organism: Homo sapiens
Source: Harmonizome dataset GO Molecular Function Annotations 2023
Set type: molecular function
Association: gene-molecular function associations from curated gene annotations
Measurement: association by literature curation

Catalysis of the transfer of zinc (Zn) ions from one side of a membrane to the other. (Gene Ontology, GO_0005385)

Genes (24):
- SLC30A1 (solute carrier family 30 member 1)
- SLC30A10 (solute carrier family 30 member 10)
- SLC30A2 (solute carrier family 30 member 2)
- SLC30A3 (solute carrier family 30 member 3)
- SLC30A4 (solute carrier family 30 member 4)
- SLC30A5 (solute carrier family 30 member 5)
- SLC30A6 (solute carrier family 30 member 6)
- SLC30A7 (solute carrier family 30 member 7)
- SLC30A8 (solute carrier family 30 member 8)
- SLC30A9 (solute carrier family 30 member 9)
- SLC39A1 (solute carrier family 39 member 1)
- SLC39A10 (solute carrier family 39 member 10)
- SLC39A11 (solute carrier family 39 member 11)
- SLC39A12 (solute carrier family 39 member 12)
- SLC39A13 (solute carrier family 39 member 13)
- SLC39A14 (solute carrier family 39 member 14)
- SLC39A2 (solute carrier family 39 member 2)
- SLC39A3 (solute carrier family 39 member 3)
- SLC39A4 (solute carrier family 39 member 4)
- SLC39A5 (solute carrier family 39 member 5)
- SLC39A6 (solute carrier family 39 member 6)
- SLC39A7 (solute carrier family 39 member 7)
- SLC39A8 (solute carrier family 39 member 8)
- SLC39A9 (solute carrier family 39 member 9)

Link: http://amigo.geneontology.org/amigo/term/GO:0005385
